Organism: Homo sapiens
Source: ChEA3 tissue library, lymphatic
Content: genes co-expressed with the factor in samples of this tissue

Co-expressed genes (300):
KLK6, ZBTB7C, KLK7, RP13-644M16.5, FOLR1, RP11-351I24.3, AF186192.5, SPON1, SCGB1D2, SLC25A3P1, ST6GALNAC5, MAGEC1, IGLV2-14, PKP2, IGKV2D-28, MMP7, ITGB8, RP11-740N7.3, ESR1, CLEC5A, MTCO2P12, CCDC6, MAGEA11, FBXO32, XAGE2,
MMP20, NDP, ATP6V1B1, IGLJ2, PRIMA1, C6orf15, LYPLA2P3, MAGEB4, M1AP, KLK13, GLOD5, SCGB2A1, LAPTM4B, PCDHA12, CTC-447K7.1, IGKV1-17, SPAG11B, SGPL1, DAPL1, OR51H2P, AMY1C, MAN1A2P1, TRPS1, PPP1R14C, MEIS1,
TFCP2L1, CYCSP53, ADORA3, IGHV2-5, CLPSL1, CST1, EHF, RP11-927P21.12, MTCYBP5, EMX2, DUSP5P2, SCNN1A, RP11-350D17.3, FAM110C, SLC34A2, KLK8, PCDH19, KLK5, FBXO21, IGLV3-30, PHACTR3, OR1N1, RP11-632K20.8, CTB-95B16.1, DSP,
RP11-545A16.3, KLK10, FGF18, LL0XNC01-73E8.1, RP11-344N17.11, UGT2B7, VN1R21P, LGR4, RP13-644M16.1, ESRP1, RP11-175B9.3, IGKV1-5, OR9G3P, TRHR, POU2F3, SCGB1D1, PRKCI, KCTD1, HSD11B2, CXCL10, MRPL35P4, RNF150, AKAP3, AHNAK2, IGKV2-40,
PRKX, RP11-98H4.1, BBOX1, SAMD12, MTCO1P47, NDUFB4P11, MUC1, AC004004.2, IL17RD, PTGS1, MTCO1P12, ERP27, CXCL11, IGKV2D-30, CCN4, USP9X, IGLV1-40, CDH16, NEO1, IGLV3-17, CLIC5, MTND5P30, MSLN, KLK11, GJA8,
LAMC2, S100A1, RP11-803B1.2, CCNG2P1, TFAP2C, PBX1, GRAMD2A, RP11-507K12.1, MTND5P35, AC005033.6, SUSD2, DLG5, AC006427.2, WNK1, BLOC1S5-TXNDC5, AKAP19, MTND5P27, TNNI3, IGKV1-12, FKBP5, RP11-8P13.1, AVPR1B, CDC42EP4, MSR1, RP11-159H20.3,
MAGEA4, PCDHB17P, AMY1A, MXRA5, DPEP3, LRRTM1, OR10A6, C3AR1, MTCO3P18, C19orf33, REST, CLDN3, ZNF663P, RP11-64D22.5, SPINT2, LEMD1, CHMP4C, ASS1P11, RP11-640N20.5, CP, CACNA2D3, AC226119.4, ZNF840P, IGLV2-34, AMY1B,
CTCFL, H1-1, CLDN16, GUCY2GP, RP11-463C8.5, IGLV7-43, MTATP6P7, OR13Z2P, EPHX3, POLR3GP1, ROS1, IGKV1-33, CXCL9, CRABP2, MTCO1P55, RP11-112L18.1, IGKV1-39, OR52B1P, RP11-17M15.4, RP11-22K10.1, GBP1, RP11-14I2.2, MECOM, IGKV3D-15, CATSPERT,
KCNK15, ZNF503, C1QL4, RP1-300I2.3, CTD-2287O16.1, PCDHA6, MAGEB3, MTATP6P9, OR7E89P, ARHGEF5, CLIC6, LRRC15, RP11-428P16.3, KIF4B, IGLV3-27, CHEK2P3, KRTAP11-1, PAX8, PRSS37, OR7E28P, OR7D1P, LRRK1, AC002075.3, TLR5, NPAS3,
MTCO3P12, FOXO3, OR2W1, RP11-489M13.3, SLAMF8, OR2A7, NYNRIN, IGLV3-1, CH17-60O17.7, IGLJ7, OTOP1, CDH6, KCNB1, ST6GALNAC2, WDR49, AC019097.7, BHLHE41, TMPRSS11GP, MTCYBP15, XPR1, AC003973.1, SLC1A3, IGLV4-60, MTND5P3, IGLV3-25,
RHEX, NCSTNP1, MRPL35P1, CTD-2339M3.1, ITGB1P1, PCDHA11, RP11-65B7.2, RP11-401G5.1, SSR1, RBM22P7, IGLV3-10, CTC-461H2.3, RP11-72M10.5, GABRP, ADAMTS12, CDK16, RSPO1, RP11-550I15.1, ADGRG2, IGLV1-47, BGN, CTD-2114J12.1, PKP4, ANOS1, COX6CP13,
FXYD4, NTM, IGKV1D-8, RP11-342L8.2, PRUNE2, PLXDC2, OR4A50P, OR5D17P, VIM2P, ANTXR1, EYA2, IGLJ3, IGKV4-1, TCF7L2, ZMIZ1, SNRPGP20, SPECC1, HHLA1, OR7E23P, CYP4A27P, RP11-529A4.10, FGFR2, MTCO3P8, IGLV1-44, XK

Transcription factor: WT1 (WT1 transcription factor)
